Organism: Mus musculus
Source: miEAA, miRWalk GO mature

microRNAs (2):
mmu-miR-130a-3p, mmu-miR-1a-3p

microRNA set: GO0003195 tricuspid valve formation
